GO term: N-acetylglucosamine-6-phosphate deacetylase activity
Species: Canis lupus familiaris
Database: Gene Ontology annotations
Description: Catalysis of the reaction: H2O + N-acetyl-D-glucosamine 6-phosphate = acetate + D-glucosamine 6-phosphate.
Identifier: GO:0008448
Parent terms: is a hydrolase activity, acting on carbon-nitrogen (but not peptide) bonds, in linear amides; is a deacetylase activity
Aspect: molecular function
Evidence codes: IBA biological aspect of ancestor; IEA electronic annotation

Genes annotated directly (1):
- AMDHD2 (amidohydrolase domain containing 2): enables, IEA; IBA
